Organism: Homo sapiens
Source: Enrichr library BioPlex 2017
Set type: proteins that physically interact with the named protein or belong to its complex
Resource: http://bioplex.hms.harvard.edu/

Genes (13):
DIS3 SSBP4 LDB1 ISL2 ISL1 LHX6 IDI2 LMX1B LHX1 LMO2 LHX9 LMO4 SSBP2

Gene set: SSBP3
